Organism: Homo sapiens
Source: Harmonizome dataset Kinase Library Serine Threonine Kinome Atlas
Set type: kinase
Association: substrate-kinase associations from high-thorughput phosphoproteomics data
Measurement: protein phosphorylation by PSPA

Genes (100):
UBE2O, CABLES2, MYBPC3, TRPC3, DYNC1H1, PKP3, SON, TRIM17, PPARGC1A, ACTG1, SACK1H, SART1, SQSTM1, FRMD8, TBC1D22B, RPS6KA2, SENP3, IRS1, MARCKSL1, ARHGEF17, RALGAPA2, CACNA1C, TTN, PDE7B, TUT7,
ARAP2, TRMT11, RPL28, CWC22, STK39, CEP170B, EIF4B, PRPSAP2, PDE4A, PDE4B, PDE4C, CDC42BPA, STARD8, ALKBH5, KLF10, NKX3-1, ESPL1, FARP2, S1PR1, OXR1, PIK3AP1, SLC9A3, RASAL2, DLC1, PDE4D,
PTPN12, ABL2, DUOX1, AQP9, MAP3K11, RGS18, LLGL2, LLGL1, MARCKS, REV3L, NEK6, ABL1, RASGRP1, ZCCHC17, ADCY5, RIN2, SLA, SCRIB, RBM28, FGG, MAP3K20, PPHLN1, CDCA2, NFKB2, CCDC8,
NFATC2IP, ZFC3H1, DEF6, SNAI2, EXOC2, MTCL1, LARP4B, MYO10, RASSF1, TBC1D4, DDX20, NUMB, KCTD3, RALB, KRT18, ARHGAP45, ASH1L, SP100, ACTB, STARD13, BLVRA, KCNH2, PSMA2, EIF3E, SPEG

Gene set: DRAK1
serine/threonine kinase 17a. This gene is a member of the DAP kinase-related apoptosis-inducing protein kinase family and encodes an autophosphorylated nuclear protein with a protein kinase domain. The protein has apoptosis-inducing activity. [provided by RefSeq, Jul 2008] (NCBI Entrez Gene Database, 9263)
